nucleocytoplasmic transport
Saccharomyces cerevisiae S288C, Gene Ontology annotations

The directed movement of molecules between the nucleus and the cytoplasm.

Identifier: GO:0006913
Parent terms: is a nuclear transport
Child terms with annotated genes: nuclear export (132); import into nucleus (71)
Aspect: biological process
Evidence codes: IDA direct assay; IEA electronic annotation; IGI genetic interaction; IMP mutant phenotype; IPI physical interaction; ISS sequence or structural similarity; NAS non-traceable author statement

Genes annotated directly (39):
- MLP2 (Mlp2p): involved in, NAS PMID:29539637
- TOM1 (E3 ubiquitin-protein ligase TOM1): involved in, IMP PMID:10395901
- NUP116 (FG-nucleoporin NUP116): involved in, NAS PMID:29539637; IEA
- NUP42 (FG-nucleoporin NUP42): involved in, NAS PMID:29539637
- NUP157 (Nup157p): involved in, NAS PMID:29539637; IEA
- NUP53 (FG-nucleoporin NUP53): involved in, NAS PMID:29539637
- NUP85 (Nup85p): involved in, NAS PMID:29539637
- NUP192 (Nup192p): involved in, NAS PMID:29539637
- NUP1 (FG-nucleoporin NUP1): involved in, NAS PMID:29539637
- NSP1 (FG-nucleoporin NSP1): involved in, NAS PMID:29539637
- NUP2 (nucleoporin NUP2): involved in, NAS PMID:29539637
- NUP100 (FG-nucleoporin NUP100): involved in, NAS PMID:29539637; IEA
- NUP120 (Nup120p): involved in, NAS PMID:29539637; IEA
- GLE1 (nucleoporin GLE1): involved in, NAS PMID:29539637
- MLP1 (Mlp1p): involved in, NAS PMID:29539637
- GLE2 (RNA export factor GLE2): involved in, NAS PMID:29539637
- NUP159 (FG-nucleoporin NUP159): involved in, NAS PMID:29539637
- REI1 (Rei1p): involved in, IMP PMID:16651379
- SEH1 (Seh1p): involved in, NAS PMID:29539637
- MAD1 (coiled-coil domain-containing protein MAD1): involved in, IGI with NUP170 PMID:12473689; IPI with NUP170 PMID:12473689
- NTF2 (Ran GTPase-binding protein NTF2): involved in, IMP PMID:8702493; IEA
- NUP133 (Nup133p): involved in, NAS PMID:29539637
- NDC1 (Ndc1p): involved in, NAS PMID:29539637
- ASM4 (FG-nucleoporin ASM4): involved in, NAS PMID:29539637
- NUP82 (linker nucleoporin NUP82): involved in, NAS PMID:29539637; IEA
- NUP170 (Nup170p): involved in, NAS PMID:29539637; IEA
- IWR1 (Iwr1p): involved in, IMP PMID:21504834
- SRP40 (Srp40p): involved in, ISS PMID:8702624
- NUP60 (FG-nucleoporin NUP60): involved in, IMP PMID:11535617; NAS PMID:29539637; IEA
- NUP57 (FG-nucleoporin NUP57): involved in, NAS PMID:29539637
- POM152 (Pom152p): involved in, NAS PMID:29539637
- NUP84 (Nup84p): involved in, NAS PMID:29539637
- NIC96 (linker nucleoporin NIC96): involved in, NAS PMID:29539637
- NPA3 (GTPase NPA3): involved in, IDA PMID:21844196
- NUP49 (FG-nucleoporin NUP49): involved in, NAS PMID:29539637; IEA
- NUP188 (Nup188p): involved in, NAS PMID:29539637
- POM34 (Pom34p): involved in, IMP PMID:16361228; NAS PMID:29539637
- SEC13 (GTPase-activating protein SEC13): involved in, NAS PMID:29539637
- DYN2 (dynein light chain): involved in, NAS PMID:29539637

Genes annotated directly: involved in, IEA (4):
NUP145, YRB1, GSP1, GSP2

Complexes and other annotated entities (1):
- Nuclear pore complex: involved in, NAS PMID:29539637

Further genes annotated to more specific terms (135):
ACC1, ACL1, AHA1, ARB1, ARX1, BCL1, BCP1, BLM10, BUD20, BUD23, CBC2, CDC31, CEX1, CMD1, CRM1, CSE1, DBP5, DIF1, ECM1, ENP1, GBP2, GFD1, GPN2, GPN3, HMT1,
HPR1, HRB1, IST3, JJJ1, KAP104, KAP114, KAP120, KAP122, KAP123, KAP95, LOC1, LOS1, LSG1, LTV1, MEX67, MFT1, MOG1, MRD1, MRT4, MSN5, MTR10, MTR2, NAB2, NAP1, NMD3,
NMD5, NOG1, NOG2, NOP53, NOP9, NUG1, OPI10, PBS2, PML1, PNO1, PSE1, RIX7, RLI1, RNA1, RPF1, RPL1A, RPL1B, RPL40A, RPL40B, RPS0A, RPS0B, RPS10A, RPS10B, RPS15, RPS18A,
RPS18B, RPS19A, RPS19B, RPS2, RPS26A, RPS26B, RPS28A, RPS28B, RPS3, RPS5, RRS1, RSP5, RTG2, RTP1, RTT105, SAC3, SDA1, SEM1, SGF73, SIS1, SLX9, SOL1, SOL2, SPN1, SPT6,
SRM1, SRP1, SSA1, SSA2, SSB1, SSB2, SSL2, STO1, SUB2, SUS1, SXM1, SYO1, TEF1, TEF2, TEX1, THO1, THO2, THP1, THP2, TIF6, TPK1, UBP15, UBS1, UTP22, UTP8,
UTP9, WTM1, YAR1, YDJ1, YRA1, YRA2, YRB2, YVH1, ZDS1, ZUO1
